Organism: Drosophila melanogaster
Source: Gene Ontology annotations
Aspect: biological process
Evidence codes: IMP mutant phenotype

Genes annotated directly (8):
- Atg18a (Autophagy-related 18a): involved in, IMP PMID:19362021
- Atg7 (Autophagy-related 7): involved in, IMP PMID:19362021
- CG10333 (uncharacterized protein): involved in, IMP PMID:25126784
- me31B (maternal expression at 31B): involved in, IMP PMID:25126784
- mir-956 (mir-956 stem loop): involved in, IMP PMID:27960110
- Rm62 (Rm62): involved in, IMP PMID:25126784
- Toll-7 (Toll-7): involved in, IMP PMID:24374193
- Traf6 (TNF-receptor-associated factor 6): involved in, IMP PMID:24374193

Further genes annotated to more specific terms (12):
- Cdk9 (Cyclin-dependent kinase 9)
- Dcr-2 (Dicer-2)
- Dredd (Death related ced-3/Nedd2-like caspase)
- Fadd (Fas-associated death domain)
- IKKbeta (I-kappaB kinase beta)
- imd (immune deficiency)
- key (kenny)
- Mt2 (Methyltransferase 2)
- Nup98-96 (Nucleoporin 98-96kD)
- Rel (Relish)
- Stat92E (Signal-transducer and activator of transcription protein at 92E)
- Tab2 (TAK1-associated binding protein 2)

GO term: regulation of defense response to virus
Any process that modulates the frequency, rate or extent of the antiviral response of a cell or organism.
Identifier: GO:0050688
Synonyms: regulation of antiviral response
Parent terms: is a regulation of response to biotic stimulus; is a regulation of defense response; is a regulation of response to external stimulus
Regulates: regulates defense response to virus
Child terms with annotated genes: regulation of defense response to virus by host (12)
